GO term: translation factor activity, RNA binding
Species: Drosophila melanogaster
Database: Gene Ontology annotations
Description: Functions during translation by binding to RNA during polypeptide synthesis at the ribosome.
Identifier: GO:0008135
Parent terms: is a translation factor activity
Aspect: molecular function
Evidence codes: IBA biological aspect of ancestor; ISS sequence or structural similarity

Genes annotated directly (3):
- mIF3 (mitochondrial translation initiation factor 3): enables, ISS PMID:12095986
- orb (oo18 RNA-binding protein): enables, IBA
- orb2 (orb2): enables, IBA
